Organism: Homo sapiens
Source: CellMarker 2.0
Tissue: Lymph
Condition: Urothelial carcinoma

Marker genes (6):
- CR2 (complement C3d receptor 2): reported as CD21; experiment (PMID 33046869)
- FOXP3 (forkhead box P3): experiment (PMID 33046869)
- DAPI: experiment (PMID 33046869)
- MS4A1 (membrane spanning 4-domains A1): reported as CD20; experiment (PMID 33046869)
- CD8A (CD8 subunit alpha): reported as CD8; experiment (PMID 33046869)
- CD4 (CD4 molecule): experiment (PMID 33046869)

Cell type: Lymphoid structure cell, Lymph, Urothelial carcinoma
Papers: Neoadjuvant PD-L1 plus CTLA-4 blockade in patients with cisplatin-ineligible operable high-risk urothelial carcinoma. Nature medicine 2020 (PMID 33046869)
